GO term: H4/H2A histone acetyltransferase complex
Species: Nakaseomyces glabratus CBS 138
Database: Gene Ontology annotations
Description: A multisubunit complex that catalyzes the acetylation of histones H4 and H2A.
Identifier: GO:0043189
Synonyms: H4/H2A HAT complex
Parent terms: is a H4 histone acetyltransferase complex
Child terms with annotated genes: NuA4 histone acetyltransferase complex (2)
Aspect: cellular component
Evidence codes: IEA electronic annotation

Genes annotated directly (2):
- CAGL0K09746g: part of, IEA
- CAGL0M03201g: part of, IEA

Further genes annotated to more specific terms (1):
CAGL0B04609g
